Exc L6 FEZF2 POGK - Brain
Homo sapiens, Enrichr library HuBMAP ASCTplusB augmented 2022

Set type: marker genes of a cell type
Resource: https://hubmapconsortium.github.io/ccf-asct-reporter/

Genes (103):
- POLR1B (RNA polymerase I subunit B)
- URB2 (URB2 ribosome biogenesis homolog)
- RFC3 (replication factor C subunit 3)
- GSPT1 (G1 to S phase transition 1)
- MIS18A (MIS18 kinetochore protein A)
- RRM1 (ribonucleotide reductase catalytic subunit M1)
- RUVBL1 (RuvB like AAA ATPase 1)
- FERMT2 (FERM domain containing kindlin 2)
- TDP1 (tyrosyl-DNA phosphodiesterase 1)
- RFC4 (replication factor C subunit 4)
- GART (phosphoribosylglycinamide formyltransferase, phosphoribosylglycinamide synthetase, phosphoribosylaminoimidazole synthetase)
- MIS12 (MIS12 kinetochore complex component)
- FKBP9 (FKBP prolyl isomerase 9)
- STX2 (syntaxin 2)
- ZWILCH (zwilch kinetochore protein)
- RYK (receptor like tyrosine kinase)
- AMMECR1L (AMMECR1 like)
- RECQL (RecQ like helicase)
- TSR1 (TSR1 ribosome maturation factor)
- SAAL1 (serum amyloid A like 1)
- RFC5 (replication factor C subunit 5)
- RBBP8 (RB binding protein 8, endonuclease)
- AC004381.6
- KIF7 (kinesin family member 7)
- TRMT5 (tRNA methyltransferase 5)
- WDR3 (WD repeat domain 3)
- CORO1C (coronin 1C)
- KIRREL1 (kirre like nephrin family adhesion molecule 1)
- ERI1 (exoribonuclease 1)
- PPAT (phosphoribosyl pyrophosphate amidotransferase)
- MED1 (mediator complex subunit 1)
- TRIM16 (tripartite motif containing 16)
- DCAF13 (DDB1 and CUL4 associated factor 13)
- ACTL6A (actin like 6A)
- TEAD1 (TEA domain transcription factor 1)
- ETF1 (eukaryotic translation termination factor 1)
- PCOLCE2 (procollagen C-endopeptidase enhancer 2)
- TXNRD1 (thioredoxin reductase 1)
- NRAS (NRAS proto-oncogene, GTPase)
- FKBP10 (FKBP prolyl isomerase 10)
- GNG12 (G protein subunit gamma 12)
- PSPH (phosphoserine phosphatase)
- DYRK3 (dual specificity tyrosine phosphorylation regulated kinase 3)
- UBE3C (ubiquitin protein ligase E3C)
- ADD3_AS1
- PIP5K1A (phosphatidylinositol-4-phosphate 5-kinase type 1 alpha)
- LOC100132891
- RAI14 (retinoic acid induced 14)
- UGDH (UDP-glucose 6-dehydrogenase)
- CDCA7L (cell division cycle associated 7 like)
- SLC37A3 (solute carrier family 37 member 3)
- CARHSP1 (calcium regulated heat stable protein 1)
- YES1 (YES proto-oncogene 1, Src family tyrosine kinase)
- LRRC42 (leucine rich repeat containing 42)
- LAMC1 (laminin subunit gamma 1)
- NDC1 (NDC1 transmembrane nucleoporin)
- ADH5 (alcohol dehydrogenase 5 (class III), chi polypeptide)
- ENAH (ENAH actin regulator)
- IGF2R (insulin like growth factor 2 receptor)
- BLMH (bleomycin hydrolase)
- TTC27 (tetratricopeptide repeat domain 27)
- COPB2 (coat protein complex I subunit beta 2)
- TLCD3A (TLC domain containing 3A)
- RARS2 (arginyl-tRNA synthetase 2, mitochondrial)
- EFTUD2 (elongation factor Tu GTP binding domain containing 2)
- RCOR1 (REST corepressor 1)
- DONSON (DNA replication fork stabilization factor DONSON)
- RCN1 (reticulocalbin 1)
- PRRC1 (proline rich coiled-coil 1)
- PAICS (phosphoribosylaminoimidazole carboxylase and phosphoribosylaminoimidazolesuccinocarboxamide synthase)
- CENPN (centromere protein N)
- ERLIN1 (ER lipid raft associated 1)
- PLOD2 (procollagen-lysine,2-oxoglutarate 5-dioxygenase 2)
- XPO1 (exportin 1)
- RACGAP1 (Rac GTPase activating protein 1)
- BTG3 (BTG anti-proliferation factor 3)
- POFUT1 (protein O-fucosyltransferase 1)
- ADORA2B (adenosine A2b receptor)
- THUMPD3 (THUMP domain 3 tRNA guanosine methyltransferase)
- OXSR1 (oxidative stress responsive kinase 1)
- MTFR1 (mitochondrial fission regulator 1)
- NUP88 (nucleoporin 88)
- TFRC (transferrin receptor)
- RXYLT1 (ribitol xylosyltransferase 1)
- XPOT (exportin for tRNA)
- XPO5 (exportin 5)
- POGLUT2 (protein O-glucosyltransferase 2)
- VANGL1 (VANGL planar cell polarity protein 1)
- TOPBP1 (DNA topoisomerase II binding protein 1)
- NCAPG2 (non-SMC condensin II complex subunit G2)
- MASTL (microtubule associated serine/threonine kinase like)
- NUP107 (nucleoporin 107)
- INTS7 (integrator complex subunit 7)
- PGM3 (phosphoglucomutase 3)
- TMEM43 (transmembrane protein 43)
- TMEM38B (transmembrane protein 38B)
- DUS4L (dihydrouridine synthase 4 like)
- MCMBP (minichromosome maintenance complex binding protein)
- TARS1 (threonyl-tRNA synthetase 1)
- DPH5 (diphthamide biosynthesis 5)
- PHLDA1 (pleckstrin homology like domain family A member 1)
- RAD18 (RAD18 E3 ubiquitin protein ligase)
- GTF2F2 (general transcription factor IIF subunit 2)
